GCM2 (GCM transcription factor 2)
Homo sapiens, ChEA3 tissue library, prostate

Content: genes co-expressed with the factor in samples of this tissue

Co-expressed genes (300):
SMIM9, MTCYBP2, RP11-375D13.1, RP11-245G13.1, OR5BE1P, RP11-454K7.2, RP11-768G3.1, OR1AA1P, AC084121.14, RP11-170L3.6, FAM8A6P, RP4-668E10.2, GS1-115M3.4, OPN5, OR2T4, RP11-111A24.2, HLA-DQB3, DPPA5P2, TOMM20P3, DASS-397D15.4, TRAJ39, FP325317.1, CRIPTOP4, LRRC34P1, CYP2A7,
CLUHP8, OR4D6, CTD-2007H13.1, OSTCP8, RP11-603B24.6, RPL5P21, PROP1, STARP1, RP11-107P7.2, PRSS3P3, EEF1A1P40, RP11-552J9.9, OR1N2, MTCO1P43, RP11-274M17.2, CTD-2530H12.5, RP4-614C10.1, MTND5P23, RP11-111F5.6, DDX43P2, OR10K1, RP3-474G15.1, AWAT1, SPDYE11, IGLVI-70,
RP11-118N24.2, IGHVII-33-1, TAAR8, AC092013.1, RP13-539F13.2, IGHVIII-11-1, LAIR2, TRBV8-1, CBX1P2, TSPYL6, SPDYE9, IGLVIV-53, IGKV3-34, RP11-697E23.1, UBTFL7, UGT2A1, RP11-453O22.1, RP11-640A1.4, ELOCP14, ELOCP7, IGKV1OR22-1, S100G, ZNF965P, TRBV12-1, ZNF507,
RP11-101K23.1, RP13-379L11.3, ELOCP23, RP11-498M14.2, MTND2P11, SERF1AP1, RPL36P20, CTB-23I7.1, RP11-535I24.2, COX6B1P3, RAB11AP2, B4GALNT2, CTD-2553L13.7, RP11-401F2.2, IGFN1, NEK4P1, RP11-232D9.1, AMELX, AC006133.3, NDUFB10P2, UBN2, RP11-81H14.4, AC009518.3, RP11-864N7.1, RP11-467J12.3,
CYP51A1P3, RP11-10O17.1, TVP23C, ERVW-1, ABCA6, SMAD2, MRPS5P4, RP13-619I2.2, HLA-V, PPP4R3C, OR52S1P, RP11-927P21.11, RP11-179G8.1, ARID1B, CBLL2, OR8K3, POLR2J3, BMP2KL, MTCO1P20, RP11-443B9.1, ZSCAN30, NUTM2B, CCDC125, N4BP2L2, STK33,
H2AZP1, RP11-344G13.2, PRSS37, RP11-325L12.3, TEX9, ANKLE1, ACSF3, WTIP, KYNU, USP49, INSYN2A, PSMG4, HSBP1P1, AKR1B15, PBOV1, TPO, ATXN3, DDHD1, C22orf42, BNIP3P39, RP3-369A17.2, TNRC6B, OR4A3P, SLC25A5P4, PEX26,
HMGB3P27, IGKV1OR9-2, RP11-1023L17.1, USP6, DMAC2L, RP11-393I2.2, RP11-986E7.2, TAOK3, HLA-DQA1, PAPPA, AL023806.1, ADAM3B, SHPRH, ALG11, OR51F3P, MLYCD, CFLAR, PHC3, ZNF875, CYB5R4, TSHZ2, TPH2, RPS24P12, ZNF587B, L2HGDH,
ENOSF1, ALPK1, CTD-2343P13.1, GK5, RP11-288H12.3, POU5F2, GPATCH2L, FGF13, SPDYE2B, RP11-235E17.5, PFN1P2, RP11-157L3.10, PLEKHA5, ASPA, ZBTB20, INTS6, HOOK3, RGPD5, FAM90A11, WHAMMP3, ADAM28, ZNF519, ZNF493, DPY19L2P2, DTWD1,
RP1-90J4.3, RP11-848G14.5, SLC14A2, KIAA0825, RP11-455G16.1, MCFD2, RP11-124L9.2, CAPS2, MYLK3, SMG1P7, CTB-51E13.1, RBM28, PTP4A1P3, ZNF562, HTRA4, RPAIN, NOPCHAP1, SCART1, RP11-452D2.2, LRRC37A3, RP11-11M20.2, MBD5, PRR34, FSIP2, XKR6,
AP000347.2, RP1-72A23.3, POM121L7P, RP11-646I6.3, TTC7B, DPY19L3, GABARAPL3, PTF1A, RP11-144O23.8, RP11-188C12.2, ARL17B, FAM241A, C2CD3, ADGB, LRRTM2, NEDD4, CLN5, MED9, ABCA9, EXOSC6, CTD-2057J6.1, CECR7, ZNF333, FAM221A, RP11-362B23.1,
ZNF483, ABI2, CSPG4P12, RUNX1T1, SLC22A25, CES3, OR51F4P, RP11-823P9.3, WDR27, POLR2J2, ZNF26, NPIPB4, ZC3H11D, RP11-226E21.4, GADL1, SPDYE5, KANSL1, ZNF814, OR5M9, ZNF670-ZNF695, TIGD1, RP11-347C12.1, DNAJC10, RP11-98J23.1, GALR1,
FBXL20, ACOT11, OR4F6, AC006355.3, AC004980.7, HLA-L, CCDC122, KLRD1, OLA1P3, SLC27A5, NUTM2G, CTD-2554C21.2, MKLN1, ATM, REL, WDPCP, RORA, ITK, RP11-640N20.5, RTL3, HNRNPH1P1, AC006116.20, CHST12, LPP, DUTP1
